Pregnancy ectopic
Homo sapiens, miEAA, MNDR precursor

microRNAs (18):
hsa-mir-589, hsa-mir-769, hsa-mir-641, hsa-mir-545, hsa-mir-654, hsa-mir-1180, hsa-mir-600, hsa-mir-1247, hsa-mir-619, hsa-mir-582, hsa-mir-1287, hsa-mir-511, hsa-mir-611, hsa-mir-662, hsa-mir-935, hsa-mir-1236, hsa-mir-635, hsa-mir-627
